# UDP biosynthetic process

Organism: Pseudomonas aeruginosa PAO1
Source: Gene Ontology annotations
Aspect: biological process
Evidence codes: IBA biological aspect of ancestor

The chemical reactions and pathways resulting in the formation of UDP, uridine (5'-)diphosphate.

Genes annotated directly (1):
- pyrH (uridylate kinase): involved in, IBA

Identifier: GO:0006225
Synonyms: UDP anabolism; UDP biosynthesis; UDP formation; UDP synthesis
Parent terms: is a pyrimidine ribonucleoside diphosphate biosynthetic process; is a pyrimidine ribonucleotide biosynthetic process; is a UDP metabolic process
